# PMC2945462 F1

Organism: Homo sapiens
Source: Enrichr library PFOCR Pathways 2023
Set type: genes read from a pathway figure of a published paper
Resource: https://pfocr.wikipathways.org/

Genes (13):
C1S1, C4A, C1S, C4B, TCN1, C3, C9, C6, C5, C1S2, CS, C2, C7

Study: PMC2945462
